GO0006486 protein glycosylation
Mus musculus, miEAA, miRWalk GO mature

microRNAs (21):
- mmu-let-7b-5p
- mmu-miR-124-3p
- mmu-miR-136-5p
- mmu-miR-149-5p
- mmu-miR-15a-5p
- mmu-miR-17-5p
- mmu-miR-181a-5p
- mmu-miR-190a-5p
- mmu-miR-19b-3p
- mmu-miR-223-3p
- mmu-miR-24-3p
- mmu-miR-26a-5p
- mmu-miR-297a-5p
- mmu-miR-301b-3p
- mmu-miR-30e-5p
- mmu-miR-340-5p
- mmu-miR-362-5p
- mmu-miR-425-5p
- mmu-miR-758-3p
- mmu-miR-7b-5p
- mmu-miR-9-5p
